NCI-H2373
Homo sapiens, Harmonizome dataset Klijn et al., Nat. Biotechnol., 2015 Cell Line Gene CNV Profiles

cell line derived from lung (Klijn et al., Nat. Biotechnol., 2015)

Set type: cell line
Association: gene-cell line associations by copy number variation of gene across cell lines
Measurement: copy number variation by microarray

High copy number (972):
SCART1, CYP2E1, SYCE1, TEKT4P2, MIR3648-1, MIR3687-1, OR4K15, TCERG1L, POTEG, SPRNP1, DPYSL4, INPP5A, MIR378C, JAKMIP3, LINC01168, DUXAP9, OR11H2, LOC100653149, POTEM, CFAP46, SPRN, DUX1, LOC652119, FRG2B, STK32C,
PWWP2B, NKX6-2, LINC02870, ADGRA1, FOXI2, LOC387720, TUBGCP2, KNDC1, LRRC27, ADAM8, MIR202, VENTX, UTF1, NPS, PTPRE, MIR4297, STXBP3, EBF3, BNIP3, MGMT, ZNF511, MTG1, VAV2, CLRN3, CALY,
LINC01164, C10orf143, GLRX3, ECHS1, MIR3944, PAOX, CTAGE7P, MKI67, PRAP1, FUOM, ST6GALNAC4, PIP5KL1, DPM2, OLFM1, COL5A1, EEIG1, ST6GALNAC6, SURF2, SURF4, STKLD1, RNU6ATAC, WDR5, SURF1, SNORD36B, SNORD36C,
SNORD36A, RPL7A, SNORD24, MED22, LOC100506532, RXRA, FCN1, REXO4, CAMSAP1, SARDH, MIR4669, COL15A1, AK1, CACFD1, MIR4672, ADAMTS13, DBH, DYNC2I2, FCN2, PTPA, NUP188, MIR219B, MIR219A2, DOLK, URM1,
HMGA1P4, DBH-AS1, OR4K1, SLC25A25, BRD3, SLC2A6, LRRC8A, SH3GLB2, LOC100130548, BRD3OS, PMPCA, TPTE, ABL1, SLC27A4, ADAMTSL2, CRAT, ENG, FAM163B, PTGES2, SLC25A25-AS1, PTGES2-DT, AKNAD1, MIR3689F, MIR3689D2, MIR3689D1,
MIR3689C, MIR3689B, MIR3689A, MIR3689E, TBC1D13, SPTAN1, PKN3, MYMK, PHYHD1, PRDM12, SET, UBAC1, AMBP, SURF6, DOLPP1, MIGA2, ENDOG, IER5L, NIBAN2, NTRK2, EXOSC2, ZDHHC12, LOC100506100, ZER1, OR4K5,
ODF2, COQ4, TRUB2, SWI5, CYLC2, GAS1, SPOUT1, KYAT1, CERCAM, MIR3960, MIR2861, CDK9, QRFP, LOC100272217, FUBP3, INPP5E, ANKS6, NAIF1, ZNF618, FNBP1, LOC401557, OR4K2, CIZ1, DAPK1, RASEF,
GALNT12, USP20, GOLGA2, STXBP1, LCN2, BBLN, TP53TG3B, TP53TG3C, LOC647208, ENTR1, CDK20, LOC100506834, SH2D3C, DKFZP434A062, SEC16A, FPGS, GPSM1, GLE1, SEMA4D, OR4N2, OR4Q3, DNM1, MIR3911, SHC3, TGFBR1,
UBQLN1, CAVIN4, ABO, ALG2, SEC61B, TMEFF1, BRINP1, OBP2B, QSOX2, GKAP1, MSANTD3-TMEFF1, PAEP, LINC01502, SLC6A10P, TOR2A, MIR7-1, CFAP157, SPATA31C1, PTRH1, QNG1, HNRNPK, PALM2AKAP2, TTC16, LOC440173, BARHL1,
KIF12, LRSAM1, IDNK, KIF27, NACC2, OBP2A, MIR199B, MIR3154, MSANTD3, DDX31, OR4M1, PIERCE1, LCN1, MRPS2, CARD9, ESP33, SECISBP2, AJM1, EDF1, MAMDC4, PHPT1, PTCH1, SNAPC4, LHX3, RBSG2,
DNLZ, LOC100507346, NRON, RMI1, EHMT1, LOC100129999, WHRN, MIR4479, TMEM250, TRAF2, CARD19, RABL6, STX17, PPP1R26, GPR107, DAB2IP, C9orf78, TOR1A, PNPLA7, SPATA31C2, RAPGEF1, KCNT1, MIR3153, CKS2, GABBR2,
RGS3, CFAP77, LOC494127, SLC28A3, ERP44, POMT1, LOC389765, MVB12B, NINJ1, AGTPBP1, FBXW5, MIR4292, SNORD62A, PLPPR1, FRMD3, SPATA31E1, SPACA9, SNORD62B, NSMF, RAD23B, PRRC2B, S1PR3, C9orf153, C8G, TUT7,
ISCA1, RPL12, LINC00092, PBX3, LOC651337, ANAPC2, CDC14B, NXNL2, ERCC6L2, ERCC6L2-AS1, PPP1R26-AS1, AOPEP, DAPK1-IT1, LCN10, AK8, LOC51145, FANCC, MIR602, AKNA, STX17-AS1, NDOR1, SNORA17A, SNORA17B, SNHG7, RNF224,
RNF208, CYSRT1, LOC100130547, ZBTB34, SLC34A3, ENTPD8, C9orf163, LINC00999, SUGT1P4-STRA6LP-CCDC180, SPIN1, TSC1, NOXA1, UCK1, MAPKAP1, KLF4, MIR23B, MIR27B, MIR3074, MIR24-1, SNORA65, LINC02872, GTF3C4, LCN6, LRRC26, MIR3621,
TMEM210, NOTCH1, ANKRD18CP, ZNF322P1, TUBB4B, TTF1, CTSL, FKTN, TOR1B, PRXL2C, ZNF79, CTSL3P, STPG3-AS1, STPG3, CIMIP2A, TPRN, SSNA1, TMEM203, TTLL11, SUSD3, LOC100499484, ZNF510, WNK2, LOC441455, SOHLH1,
MIR4673, TOR4A, GTF3C5, FUT7, NPDC1, LINC02908, CCDC180, NR4A3, FAM220CP, ZMYND19, C9orf43, DPH7, ZBTB43, GAS2L1P2, TMEM268, NELFB, TRIM14, NAA35, HABP4, MIR1302-8, LCN12, ROR2, CLIC3, PAXX, PTGDS,
LCNL1, LOC158435, ZNF367, PLPP7, INVS, RALGDS, NCS1, MIR455, EXD3, TAL2, LOC100128593, GBGT1, CCDC183-AS1, TEX10, ABCA2, ATP6V1G1, UNQ6494, ARRDC1, ARRDC1-AS1, GFI1B, MIR548AW, LOC100129034, CHCHD4P2, SLC2A8, CCDC183,
LOC100505478, LOC286359, NANS, NRARP, GRIN1, SLC44A1, ALAD, ENTPD2, NR6A1, LINC01501, POLE3, TSTD2, NCBP1, HDHD3, SMC2, ZNF782, LOC441454, MIR4289, FGD3, LOC100132781, NUTM2G, SLC35D2, TBC1D2, MRPL41, LCN15,
LCN8, COL27A1, GAPVD1, ANP32B, ALDOB, ZNF462, PSMB7, MIR4674, PGAP4, BSPRY, SLC71A3P, LOC100506667, CTSV, LOC392364, CTSLP8, LMX1B, MIR2278, ZNF189, LOC158434, GADD45G, RALGPS1, C9orf152, TDRD7, TMOD1, CENPP,
SNX30, LCN9, DIPK1B, FAM120A2P, FSD1L, CORO2A, TMEM38B, LOC286238, XPA, MIR181A2HG, MIR181A2, MIR181B2, LOC286367, DENND1A, GGTA1P, SAPCD2, IPPK, LOC100128361, LOC286370, MIR4290, MIR3651, SNORA84, MIR147A, OLFML2A, NOL8,
WDR31, NDUFA8, FAM120A, TP53TG3, MORN5, LINC02907, PRRX2, MIR548AU, MIR3910-1, MIR3910-2, HEMGN, TRMO, FLJ46836, TMEM141, OGN, IARS1, GOLM1, MRPL50, OMD, BAAT, PTGES, SLC46A2, RABEPK, ABCA1, ASS1,
PTPN3, RNF20, FOXE1, CDK5RAP2, FIBCD1, MIR4478, OR13D1, ASTN2, SLC31A2, HSPE1P22, ASPN, OR13C8, STOM, OR13C2, OR13C5, OR13C9, PHF2, CELP, NEK6, TNFSF8, GRIN3A, HSPA5, NIPSNAP3B, NIPSNAP3A, CEL,
MAN1B1, MAN1B1-DT, DPP7, UAP1L1, OR13C3, BICD2, GOLGA1, TXN, LHX6, ORM2, TNC, RNF183, SPTLC1, ECM2, MIR4670, PRPF4, PAPPA, LPAR1, NR5A1, FBP1, FAM78A, ARPC5L, FAM120AOS, TPT1-AS1, NTMT1,
ASB6, C9orf50, AIF1L, PPP3R2, CTNNAL1, ABITRAM, LOC100133077, FKBP15, HSD17B3, GSN, CNTRL, OR1N1, TNFSF15, ELP1, OR1J4, OR13F1, OR13C4, MIR4291, RPL35, WDR38, ORM1, CDC26, OR1L3, LINC00475, GLT6D1,
OR1L1, ANGPTL2, PPP6C, KIAA1958, ADGRD2, TRIM32, SVEP1, SLC31A1, LOC100128076, GTF2F2, ACTL7A, SNORA31, TPT1, KCTD4, AUH, MED27, FP2234, INIP, ANKRD19P, ZNF484, OR1L4, OR1L6, HSDL2-AS1, BARX1, RAB14,
OR5C1, ELF1, DIRAS2, OR1K1, RABGAP1, RC3H2, GPR21, ZBTB6, ZBTB26, STRBP, ASTN2-AS1, MIR600HG, MIR600, SNORD90, PDCL, TXNDC8, OR1J2, OR1N2, LINC02913, LINC01503, SYK, PTGS1, RNU6-69P, OR1L8, GARNL3,
SCAI, EPB41L4B, LOC100129316, CRB2, OR1B1, ACTL7B, LHX2, OR1Q1, HSDL2, MRRF, SLC25A30, CACNA1B, LOC100505588, SEPTIN7P9, TLR4, FAM225B, FAM225A, TMEM245, NTNG2, RBM18, LINC01451, OR1J1, MIR3927, ECPAS, SUGT1P3,
MIR601, ZFP37, SNORA70C, NUP214, FBXW2, MEGF9, OR2K2, LOC100507103, AKR7A2P1, SLC16A1, TSC22D1-AS1, LINC00558, SETX, TRAF1, MIR32, FRRS1L, TSC22D1, TUBBP5, PSMD5, TPTE2P5, MTRF1, PHF19, CUTALP, LAMC3, MIR16-1,
MIR15A, UFM1, DLEU2, LOC100288842, LPAR6, COG6, DLEU1, PTBP3, AGPAT2, MIR4305, WBP4, FBP2, KBTBD7, PTPDC1, ZNF483, TPTE2P2, RB1, KCNRG, TRIM13, MIR3613, NUFIP1, C5, RCBTB2, MIR621, EGFL7,
MIR3168, THSD1P1, MRPS31P5, LINC00330, NUDT15, MIR126, KBTBD6, FOXO1, LINC00366, LINC00563, THSD1, MUSK, SUCLA2, LINC00458, NAA16, NEK3, RNU6-57P, GPALPP1, RNU6-56P, LINC00474, SUSD1, SLC25A15, NFIL3, LRRC37A5P, PTGR1,
MIR320D1, MIRLET7A1, MIRLET7D, MIRLET7F1, LINC02603, COG3, WDFY2, FAM157B, SPRYD7, ALG11, MED4-AS1, MED4, UTP14C, NEK5, DELEC1, LOC100506859, ATP7B, MRPS31, ITM2B, RUBCNL, WNT2B, LOC647264, OR7E156P, RB1-DT, LINC00598,
MIR4703, LOC100128077, LINC00963, CKAP2, VPS36, MIR5007, ERICH6B, GNG10, ST13P4, SHOC1, DNAJC25-GNG10, ATP5PB, C1orf162, WDR77, OVGP1, NRAD1, DNAJC25, RNU6-81P, MIR4256, LACC1, ZNF883, LOC728026, NUTM2F, LOC100132077, ZNF169,
RNU6-68P, SLC71A2, SERP2, CCDC70, ZC3H13, INTS6-AS1, CCDC122, SUGT1, INTS6, VWA8, SIAH3, PCDH17, TPTE2P3, MIR5693, PRR20E, PRR20B, PRR20A, PRR20C, PRR20D, UGCG, CTAGE10P, LINC00462, CBY2, SERPINE3, PGBP,
ADORA3, HNRNPA1L2, PRKD1, KLHL1, CPB2-AS1, CPB2, LRCH1, DHRS12, LCP1, MIR4668, CNMD, LINC00548, PCDH9, ENOX1, LINC01160, SMIM2-IT1, DACH1, MIR1297, TMEM272, LINC00332, CHIA, FAM124A, CIMAP3, MIR5006, TNFSF11,
PCDH20, SYPL2, ATXN7L2, PSMA5, LINC00550, CDADC1, RNASEH2B, RNASEH2B-AS1, OLFM4, CYB561D1, KPNA3, DNAJC15, FAM216B, GPR61, ESD, OR4K14, SORT1, DLEU7, AMIGO1, FOXG1, LINC01551, FNDC3A, DIAPH3-AS1, MLNR, PCDH9-AS3,
GNAI3, SETDB2, CAB39L, VAV3-AS1, DIAPH3, CYSLTR2, ARL11, SLITRK1, PCDH9-AS2, PCDH8, DLEU7-AS1, RNU6-67P, EPSTI1, GUCY1B2, VWA8-AS1, EBPL, MYBPHL, RGCC, LOC400768, NBPF4, GNAT2, MIR197, HTR2A, AMPD2, GSTM4,
DGKH, RCBTB1, OR7E37P, MIR759, AKAP11, PHF11, C13orf42, NBPF6, LOC730236, GSTM2, CSF1, ATXN8OS, DIAPH3-AS2, MIR548X2, OR4K13, PSRC1, ELAPOR1, TDRD3, CFAP276, MIR4704, GSTM3, PRPF38B, EPS8L3, GSTM5, OR4L1,
GSTM1, HEATR5A, LINC00348, TMEM167B, SCARNA2, EEIG2, HENMT1, FNDC7, MIR3169, OBI1, SARS1, CELSR2, G2E3, POU4F1, ST7L, SPATA42, TAF13, SCFD1, CTTNBP2NL, GPSM2, LINC00331, CLCC1, WDR47, NUBPL, RNU6-79P,
STRN3, HECTD1, BORA, PIBF1, KLF12, MIR624, DTD2, COCH, LOC100506071, DIS3, AP4S1, MZT1, ARHGAP5, MYCBP2-AS1, SPRY2, LINC00333, ARHGAP5-AS1, FBXL3, MYCBP2, CLN5, RNU6-72P, GPR33

Low copy number (614):
SLC66A3, FLJ33534, CIMIP5, RUFY3, LINC01094, DNAH6, ROCK2, SSX1, SUCLG1, CCNT1, LILRA1, LILRA2, KANSL2, MIR4494, SNORA2B, RPAP3, PCED1B, MIR4698, PCED1B-AS1, H1-7, ZNF641, ANP32D, LYLDT1, LOC100505923, OR8S1,
SNORA2A, MIR1291, SNORA2C, LALBA, ZNF454, ZFP2, AMIGO2, ZNF879, ZNF354C, LATS2, ZNF354B, MGAT1, MIR4634, MSX2, MIR340, ALG10, MIR4473, MLLT3, H3-5, FGFR4, CNOT6, UIMC1, AMN1, TEK, IFT74,
SFXN1, UBTD2, FLJ16171, BICD1, MST1L, FAM231C, RNU1-4, DRD1, RESF1, DENND5B-AS1, SLC38A2, CDK12, MIR4474, LRRC19, PLAA, CAAP1, ZNF346, LOC100288798, NSD1, PKP2, SFPQ, FLJ13224, SINHCAF, ETFBKMT, YARS2,
DNM1L, ESPNP, ANO6, C5orf47, FGD4, LOC653160, ZMYM1, TMEM35B, ZMYM6, SLC38A4, MIR491, FOCAD, SYT10, MIR3675, RNU1-2, LRRC8C, LOC650157, DENND5B, CROCC, PRICKLE1, CPEB4, PLEKHA8P1, RNY5, FABP3, SCAF11,
ZDHHC8BP, TMEM117, PUM1, ALG14, LINC00938, ARID2, ZBTB8A, NKAIN1, LRRC8B, LRRC8C-DT, LOC100506422, MED1, NELL2, RNF186, SNORD103A, TULP3, RHNO1, KCNA1, GSTT4, GSTTP2, LOC391322, GSTT1, ZCCHC17, SPECC1L, RACGAP1P1,
DBX2, FLJ31662, TLCD4, CABIN1, CES5AP1, TWF1, IRAK4, PUS7L, TLCD4-RWDD3, ZCRB1, PPHLN1, F3, ADORA2A, ARHGAP29, LOC100505940, YAF2, KLHL42, SNORD103B, LOC149351, LOC100652894, SUSD2, BARHL2, ABCD3, HACD4, SNORD103C,
SNRNP40, BRDT, REP15, PRAMEF5, LOC400736, PRAMEF16, LOC391003, PRAMEF8, PRAMEF9, GGT5, LOC100506578, DFFA, GFI1, POM121L9P, PGD, RWDD3, BCRP3, POM121L10P, HSD3B2, GGT1, SPEN-AS1, C12orf71, ZNF644, SSPN, STK38L,
FGFR1OP2, INTS13, BHLHE41, TM7SF3, MED21, TOP1P2, LRRC75B, ZMYM4, CXCL8, BTBD8, PIWIL3, BMAL2, OVCH1, ERGIC2, FAR2, PRO0611, LOC100506606, ITPR2, PTHLH, EPHX4, C1orf146, CXCL1, SCARB2, CENPS-CORT, GXYLT1,
PF4V1, MRPS35, KLHDC7A, CENPS, PARP11, TUSC1, CXCL6, FAM47E, TIGAR, HAO2, GBP1P1, GBP6, TBX15, LINC01349, POU5F1P3, MANSC4, FAM47E-STBD1, RPAP2, GLMN, CDC14A, VCAM1, GPR88, CORT, FRRS1, PALMD,
RNF130, RNU6-35P, EGF, SYNPO2, EVI5, PDPN, RHBDD3, CCDC91, EWSR1, FBLIM1, PF4, DDX12P, LOC728715, PRAMEF19, PRAMEF17, PRAMEF14, PRAMEF15, PRAMEF20, FAM90A1, EXTL2, FAM86FP, SLC25A34, TMEM82, LMNTD1, RRH,
LRIT3, FERRY3, PRDM2, HFM1, GBP4, PPBP, CXCL5, GBP7, FGF23, LEF1, ATP13A2, PARM1, DIPK1A, RAD51AP1, RASL10A, LOC100507388, ENPEP, UQCRHL, BTC, MIR1273D, ACSM4, MFAP2, ELOVL6, GAS2L1, CFI,
KYAT3, ZNF705A, SEC24D, RBMXL1, GBP3, ART3, GAR1, SLC30A7, NPNT, PRAMEF25, GTF2B, METTL14, MEPE, FAM66C, TOP3B, RASSF8, RASSF8-AS1, RTCA, LOC100506504, NTNG1, HADH, BTNL3, AREG, MIR553, EMID1,
DNAI7, ETFRF1, IRAG2, IFNW1, IFNB1, PAPSS1, PKN2, RASL11B, BCAT1, GBP5, PPBPP2, GBP2, GBP1, RTCA-AS1, A2ML1, PRAMENP, PITX2, USP46, DPH5, SCFD2, HSCB, SOWAHB, AMBN, LINC00937, USP46-DT,
TBCK, DPYD-AS1, NANOG, NANOGNB, CD163L1, ENAM, IBSP, CCDC117, LEF1-AS1, MTHFD2L, CXCL3, LINC02909, LOC729987, DMP1, EMBP1, PLPPR5, AMTN, SEPTIN5, GP1BB, SEPT5-GP1BB, CXCL2, LOC441025, PLA2G12A, DBT, STBD1,
NAP1L5, FAM13A-AS1, RNU6-33P, SPP1, SGMS2, KRAS, LOC645177, NUP54, RCHY1, PRAMEF26, CCDC158, RPL5, SNORA66, SNORD21, SLC38A1, MIR4302, MUC7, NFKB1, SRD5A3-AS1, LINC00477, LINC01618, MCUB, MTMR3, SPARCL1, HORMAD2,
MANBA, APOBEC1, CYP2U1, CXCL9, CXCL10, EREG, HSP90AB3P, SDAD1, DCUN1D4, SRD5A3, UBE2D3, CXCL11, THAP6, GNB1L, OVOS1P, JCHAIN, WARS2, XBP1, CRACD, GSX2, HNRNPD, TIFA, CLEC4C, LOC100129620, TMEM165,
HNRNPDL, RTL10, PRSS12, HERC3, KIT, RTN4R, SEPTIN11, NUDT9, SNHG8, SNORA24, CD163, CXCL13, LRRC66, CEP135, ABCG2, HOPX, RPL34-DT, PLPPR4, COQ2, LNX1-AS1, LOC100286925, FAM13A, EPGN, PKD2, SPATA18,
SGCB, EYA3, TMTC1, UTP3, LOC100131826, SNX7, DSPP, LOC100130219, PPM1F, EXOC1, C4orf54, AP1AR, LOC100506486, SYF2, MIR920, CCNI, TBX1, LARP7, GDF3, DPPA3, PPM1K, HERC6, MIR4449, SNORA26, DANCR,
MIR302D, MIR302A, MIR302B, MIR302C, MIR367, SETP20, HERC5, PIGY, GPRIN3, SLC39A8, RPL34, CHEK2, LOC284865, LINC00896, RPL21P44, SH2D5, FAM241A, MIR1286, SESN2, KDR, MIR137, MIR2682, HSD17B13, AICDA, LOC100506253,
HSD17B11, ARFGAP3, SLC4A4, LRRC39, RHCE, NDST3, MIR572, FNBP1L, HPSE, HP1BP3, SLC10A6, MIR297, MACO1, RSRP1, TRMT13, DCK, LOC644145, ERVMER34-1, MOB1B, CASP6, PHC1, TMEM50A, OPRPN, FLT4, PLAC8,
DPYD, IFNA21, SLC35A3, LOC730081, CISD2, SPCS2P4, PRMT6, DR1, PTBP2, ETNPPL, LOC100131564, NDNF, KLHL8, TNIP3, TTC28, CAMK2D, AGL, M6PR, MYOZ2, LOC100653225, SLC9B1, HNRNPCL2, GRSF1, RECQL, BMS1P20,
COPS4, MIR1243, MIR5705, MFAP5, ANXA3, OSTC, FIP1L1, MED18, GC, COL25A1, SEC24B-AS1, ST8SIA1, SASS6, SLC71A1, KDM5A, ARSJ, ENTHD1, SPAG17, DKK2, TMPRSS11A, LOC550113, TMPRSS11F, SYT14P1, LDB2, ZNF518B,
KIF1B, MIR4251, SPINK2, RBX1, TTC28-AS1, GOLT1B, PRR5, YBX3, DNAJB7, C4orf36, FABP2, KLRG1, ARLN, LINC01061, LOC100507306, TMPRSS11E, CLNK, ST13, SRP72, XPNPEP3, UGT8, LOC100506248, NMU, AASDH, LINC01252,
RIMKLB, CPEB2-DT, LOC100507209, MIR577, MIR4766, GYS2, BOD1L1, CLOCK, PDIK1L, PDCL2, LRP5L, SPX, MIR5091, LINC01096, NKX3-2, CHIC2, LINC01085, IFNA4, IFNA17, FTLP10, LINC01097, PPAT, PAICS, A2M, A2M-AS1,
SMR3B, USP53, TMPRSS11D, FAAP20, LINC00612, TIGD2, MIR26A1, NAA11, SLC9B2, ADAMTS3, LOC100652901, LOC645513, CRYBB2P1, OLR1
